# PMC10750275__F1

Organism: Homo sapiens
Source: Harmonizome dataset PFOCR Pathway Figure Associations 2024
Set type: pathway
Association: protein-pathway associations extracted from figures in published literature
Measurement: association by literature curation

YAP Signaling in Regulation of Programmed Cell Death and Drug Resistance in Cancer (Pathway Figure Optical Character Recognition, )

Genes (7):
- LATS1 (large tumor suppressor kinase 1)
- LATS2 (large tumor suppressor kinase 2)
- MST1 (macrophage stimulating 1)
- NF2 (NF2, moesin-ezrin-radixin like (MERLIN) tumor suppressor)
- PTPN14 (protein tyrosine phosphatase non-receptor type 14)
- RHO (rhodopsin)
- SAV1 (salvador family WW domain containing protein 1)

Study: PMC10750275
Link: https://pfocr.wikipathways.org/figures/PMC10750275__F1.html
